Organism: Rattus norvegicus
Source: Alliance of Genome Resources disease annotations
Evidence codes: IEA electronic annotation

Associated genes (3):
- Nsd1 (nuclear receptor binding SET domain protein 1): implicated via orthology, IEA based on NSD (Dme), NSD1 (Hsa)
- Nsd2 (nuclear receptor binding SET domain protein 2): implicated via orthology, IEA based on NSD (Dme)
- Nsd3 (nuclear receptor binding SET domain protein 3): implicated via orthology, IEA based on NSD (Dme)

Disease: Sotos syndrome
A syndrome that occurs rarely and is characterized by excessive physical growth during the first 2 to 3 years of life and that has material basis in heterozygous mutation in the NSD1 gene or deletion in the chromosome region 5q35 that includes the NSD1 gene.
Identifier: DOID:0112103
Synonyms: cerebral gigantism; cerebral gigantisms; chromosome 5q35 deletion syndrome; NSD1-RELATED CONDITION; NSD1-RELATED DISORDERS; Soto's syndrome
Parent terms: is a autosomal dominant disease; is a chromosomal disease; is a syndrome; is a Multiple Abnormalities
